miconazole
Homo sapiens, DSigDB

Evidence: approved drug, ChEMBL activity

Targets (4):
- HSP90AA1 (heat shock protein 90 alpha family class A member 1): AC50 195.0 nM
- IDH1 (isocitrate dehydrogenase (NADP(+)) 1): Potency 23109.3 nM
- KDM4A (lysine demethylase 4A): Potency 39810.7 nM
- VDR (vitamin D receptor): Potency 79432.8 nM
